# paclitaxel

Organism: Homo sapiens
Source: DSigDB
Evidence: ChEMBL activity

Targets (2):
- GMNN (geminin DNA replication inhibitor): Potency 168.9 nM; Potency 22.4 nM; Potency 53.4 nM; Potency 9.2 nM
- ABCB1 (ATP binding cassette subfamily B member 1)
